# E 4021

Organism: Homo sapiens
Source: Probes & Drugs

Targets (9):
- PDE2A (phosphodiesterase 2A): biochemical pActivity 4.82
- PDE5A (phosphodiesterase 5A): biochemical pActivity 8.25
- PDE1B (phosphodiesterase 1B): biochemical pActivity 5.33
- PDE4C (phosphodiesterase 4C): biochemical pActivity 5.36
- PDE1A (phosphodiesterase 1A): biochemical pActivity 5.33
- PDE1C (phosphodiesterase 1C): biochemical pActivity 5.33
- PDE4A (phosphodiesterase 4A): biochemical pActivity 5.36
- PDE4B (phosphodiesterase 4B): biochemical pActivity 5.36
- PDE4D (phosphodiesterase 4D): biochemical pActivity 5.36
